Organism: Homo sapiens
Source: Enrichr library Rummagene transcription factors
Set type: gene sets mined from supplementary tables of open-access papers
Resource: https://rummagene.com/

Genes (27):
STMN4, STARD8, ST3GAL1, SYT10, ST8SIA4, SOX5, STK32A, STPG4, SPG21, SPTLC2, STARD3NL, SYVN1, SPDL1, SPICE1, SOX9, ST8SIA1, SUGCT, SYT1, TAAR8, STX2, SRRM4, SYTL5, SPTLC3, TAF2, STOX2,
STAT3, SULF1

Gene set: PMC10330983-ab-22-0432-Supplementary-Table-8.pdf-97-SOX5 SOX5
Study: PMC10330983
